# AQR

Organism: Caenorhabditis elegans
Source: Alliance of Genome Resources curated wild-type expression

Neuron class of one sensory neuron, basal body; not part of a sensillum, projects into ring.

Genes expressed here (68):
- toe-2 (Target of ERK kinase mpk-1): (Nematoda Life Stage, in situ reporter) PMID:24961802
- gpa-8 (Guanine nucleotide-binding protein alpha-8 subunit): (Nematoda Life Stage, in situ reporter) PMID:10192394
- dyf-2 (WD repeat-containing protein dyf-2): (Nematoda Life Stage, in situ reporter) PMID:16957054
- ceh-74 (Homeobox domain-containing protein): (L4 larva Ce, in situ reporter) PMID:32814896
- ceh-20 (Homeobox protein ceh-20): (L4 larva Ce, expression assay) PMID:32814896
- arrd-4 (Arrestin C-terminal-like domain-containing protein): (Nematoda Life Stage, in situ reporter) PMID:33378642
- eat-4 (Major facilitator superfamily (MFS) profile domain-containing protein;putative vesicular glutamate transporter eat-4): (Nematoda Life Stage, in situ reporter) PMID:24243022; (Nematoda Life Stage, in situ reporter) PMID:33378642
- ahr-1 (Aryl hydrocarbon receptor protein 1): (Nematoda Life Stage, in situ reporter) PMID:15136141
- srg-25 (Serpentine receptor class gamma): (Nematoda Life Stage, in situ reporter) PMID:29293491
- ceh-58 (Homeobox domain-containing protein): (L4 larva Ce, expression assay) PMID:32814896
- ceh-41 (Homeobox domain-containing protein): (L4 larva Ce, in situ reporter) PMID:32814896
- malt-1 (Mucosa-associated lymphoid tissue lymphoma translocation protein 1): (Nematoda Life Stage, in situ reporter) PMID:32350248
- lad-2 (Ig-like domain-containing protein;Neuroglian): (Nematoda Life Stage, in situ reporter) PMID:33378642
- ncx-5 (Sodium/calcium exchanger membrane region domain-containing protein): (Nematoda Life Stage, in situ reporter) PMID:23893482
- ceh-89 (Homeodomain-only protein): (L4 larva Ce, expression assay) PMID:32814896
- lin-32 (Protein lin-32): (Nematoda Life Stage, in situ reporter) PMID:24589937
- che-3 (Cytoplasmic dynein 2 heavy chain 1): (Nematoda Life Stage, in situ reporter) PMID:10790327
- gcy-33 (Soluble guanylate cyclase gcy-33;guanylate cyclase): (Nematoda Life Stage, in situ reporter) PMID:19323996
- ceh-39 (Homeobox protein ceh-39): (L4 larva Ce, in situ reporter) PMID:32814896
- abl-1 (F-actin binding domain-containing protein;Tyrosine-protein kinase;Tyrosine-protein kinase abl-1): (Nematoda Life Stage, in situ reporter) PMID:27780040
- npr-1 (Neuropeptide receptor npr-1): (Nematoda Life Stage, in situ reporter) PMID:28143932; (Nematoda Life Stage, in situ reporter) PMID:19349961; 1 more
- pig-1 (Maternal embryonic leucine zipper kinase): (Nematoda Life Stage, in situ reporter) PMID:16774992
- grdn-1 (Girdin homolog): (Nematoda Life Stage, in situ reporter) PMID:33460640
- pdf-1 (Pigment dispersing factor homolog pdf-1): (Nematoda Life Stage, in situ reporter) PMID:33378642
- egl-2 (Potassium voltage-gated channel protein eag): (Nematoda Life Stage, in situ reporter) PMID:10559392
- ceh-21 (Homeobox protein ceh-21): (L4 larva Ce, in situ reporter) PMID:32814896
- ceh-48 (One cut domain family member): (L4 larva Ce, in situ reporter) PMID:32814896
- srg-14 (Serpentine receptor class gamma-14): (Nematoda Life Stage, in situ reporter) PMID:29293491
- lin-39 (Homeobox protein lin-39): (Nematoda Life Stage, in situ reporter) PMID:35226663; (L4 larva Ce, in situ reporter) PMID:32814896
- dyf-11 (TRAF3-interacting protein 1): (Nematoda Life Stage, in situ reporter) PMID:18245347
- egl-13 (HMG box domain-containing protein;Transcription factor egl-13): (Nematoda Life Stage, in situ reporter) PMID:23946438; (Nematoda Life Stage, in situ reporter) PMID:23671427
- tax-2 (Cyclic nucleotide-binding domain-containing protein): (Nematoda Life Stage, in situ reporter) PMID:8893026; (Nematoda Life Stage, in situ reporter) PMID:33378642
- arcp-1 (ANK_REP_REGION domain-containing protein): (Nematoda Life Stage, in situ reporter) PMID:31757604
- ceh-38 (Homeobox protein ceh-38;One cut domain family member): (L4 larva Ce, in situ reporter) PMID:32814896
- cst-1 (Serine/threonine-protein kinase cst-1 37kDa subunit): (Nematoda Life Stage, in situ reporter) PMID:28011581
- ani-1 (Anillin-like protein 1): (Nematoda Life Stage, in situ reporter) PMID:25843030
- hmr-1 (Cadherin-related hmr-1): (Nematoda Life Stage, expression assay) PMID:33460640
- src-1 (Tyrosine protein-kinase src-1): (Nematoda Life Stage, expression assay) PMID:32513699
- gcy-36 (Soluble guanylate cyclase gcy-36): (Nematoda Life Stage, in situ reporter) PMID:15203005; (Nematoda Life Stage, in situ reporter) PMID:33378642; 1 more
- osm-6 (Intraflagellar transport protein 52 C-terminal domain-containing protein): (Nematoda Life Stage, in situ reporter) PMID:9475731
- F49H12.4 (uncharacterized protein): (Nematoda Life Stage, in situ reporter) PMID:22483941
- dkf-2 (Serine/threonine-protein kinase dkf-2): (Nematoda Life Stage, in situ reporter) PMID:19671928
- tmc-1 (Transmembrane channel-like protein 1): (Nematoda Life Stage, in situ reporter) PMID:23364694
- flp-20 (FMRF-Like Peptide): (Nematoda Life Stage, in situ reporter) PMID:33378642
- mig-13 (Abnormal cell migration protein 13): (Nematoda Life Stage, expression assay) PMID:32513699; (Nematoda Life Stage, in situ reporter) PMID:23784779
- unc-86 (Transcription factor unc-86): (L4 larva Ce, expression assay) PMID:32814896; (Nematoda Life Stage, in situ reporter) PMID:33378642
- gcy-25 (Receptor-type guanylate cyclase gcy-25): (Nematoda Life Stage, in situ reporter) PMID:16547101; (Nematoda Life Stage, in situ reporter) PMID:33378642
- lgc-41 (Ligand-Gated ion Channel): (Nematoda Life Stage, in situ reporter) PMID:36413500
- gcy-35 (Guanylate cyclase domain-containing protein;Soluble guanylate cyclase gcy-35): (Nematoda Life Stage, in situ reporter) PMID:15203005; (Nematoda Life Stage, in situ reporter) PMID:33378642; 1 more
- lin-41 (Protein lin-41): (Nematoda Life Stage, expression assay) PMID:35622497
- ceh-82 (Homeobox domain-containing protein): (L4 larva Ce, in situ reporter) PMID:32814896
- ceh-44 (Homeobox protein cut-like ceh-44): (L4 larva Ce, expression assay) PMID:32814896
- cor-1 (Coronin-like protein cor-1): (Nematoda Life Stage, in situ reporter) PMID:23784779
- gcy-32 (Soluble guanylate cyclase gcy-32): (Nematoda Life Stage, in situ reporter) PMID:9096403
- ceh-100 (Homeobox domain-containing protein): (L4 larva Ce, expression assay) PMID:32814896
- pdf-2 (Pigment dispersing factor homolog pdf-2): (Nematoda Life Stage, in situ reporter) PMID:19686386
- gcy-37 (Soluble guanylate cyclase gcy-37): (Nematoda Life Stage, in situ reporter) PMID:15220933
- snf-3 (Sodium- and chloride-dependent betaine transporter): (Nematoda Life Stage, in situ reporter) PMID:24212673
- unc-62 (Homeobox protein unc-62): (L4 larva Ce, in situ reporter) PMID:32814896
- pitp-1 (DDHD domain-containing protein): (Nematoda Life Stage, in situ reporter) PMID:33368638
- ceh-88 (Homeobox domain-containing protein): (L4 larva Ce, in situ reporter) PMID:32814896
- sax-7 (Fibronectin type-III domain-containing protein;Neuroglian): (larva Ce, expression assay) PMID:33460640
- ocr-2 (Ion transport domain-containing protein): (Nematoda Life Stage, in situ reporter) PMID:33378642
- ceh-30 (Homeobox protein ceh-30): (L4 larva Ce, in situ reporter) PMID:32814896
- gcy-34 (Soluble guanylate cyclase gcy-34): (Nematoda Life Stage, in situ reporter) PMID:15220933
- glb-5 (Globin domain-containing protein): (Nematoda Life Stage, in situ reporter) PMID:19285466
- pdl-1 (Phosphodiesterase delta-like protein): (Nematoda Life Stage, in situ reporter) PMID:25505325
- cst-2 (Serine/threonine-protein kinase cst-1): (Nematoda Life Stage, in situ reporter) PMID:28011581

Further genes annotated to more specific terms (1):
egl-46

Identifier: WBbt:0003927
Parent terms: is a head neuron; is a ciliated neuron; is a nerve ring neuron; is a oxygen sensory neuron
Child terms with annotated genes: QR.ap nucleus (2)
